CDKL1 (Homo sapiens): relations recorded in curated interaction databases

CDKL1 interacts with ACACB (IntAct/BioGRID) [PMID 32707033]; ANKRD28 (IntAct/BioGRID) [PMID 28514442]; CCT7 (IntAct/BioGRID) [PMID 32707033]; CDC37 (BioGRID) [PMID 26186194]; CDKL4 (IntAct/BioGRID) [PMID 28514442, 33961781]; EDIL3 (IntAct/BioGRID) [PMID 23602568]; FKBP5 (IntAct/BioGRID) [PMID 26186194, 28514442, 32707033, 33961781]; FOXR1 (IntAct/BioGRID) [PMID 25609649]; H3-7 (BioGRID) [PMID 30021884]; H3C13 (IntAct) [PMID 30021884]; H3C14 (IntAct) [PMID 30021884]; H3C15 (IntAct) [PMID 30021884]; HSP90AA5P (IntAct/BioGRID) [PMID 26186194, 28514442, 33961781]; HSP90AB3P (IntAct/BioGRID) [PMID 28514442, 33961781]; HSP90AB4P (IntAct/BioGRID) [PMID 28514442, 33961781]; JMJD6 (BioGRID) [PMID 33961781]; KATNBL1 (IntAct) [PMID 26929214]; MACROH2A1 (IntAct/BioGRID) [PMID 32707033]; MDC1 (IntAct/BioGRID) [PMID 32707033]; PSMB5 (IntAct/BioGRID) [PMID 23602568]; PTGES3 (IntAct/BioGRID) [PMID 32707033]; SIRT1 (IntAct/BioGRID) [PMID 23602568, 26186194, 28514442, 33961781]; SMURF1 (BIND/HPRD) [PMID 15761153]; SUPT5H (IntAct/BioGRID) [PMID 26186194, 28514442]; TGFBR1 (BIND/HPRD) [PMID 15761153].
CDKL1 interacts with TOP2A (IntAct/BioGRID) [PMID 32707033]; TRIP6 (IntAct/BioGRID) [PMID 26186194, 28514442, 33961781]; ZC3H14 (BioGRID) [PMID 33961781].